Organism: Homo sapiens
Source: miEAA, GO Annotations indirect mature

microRNAs (134):
hsa-miR-29c-3p, hsa-miR-6862-3p, hsa-miR-1915-3p, hsa-miR-5194, hsa-miR-185-3p, hsa-miR-4731-5p, hsa-miR-143-3p, hsa-miR-4492, hsa-miR-184, hsa-miR-7162-3p, hsa-miR-6722-3p, hsa-miR-603, hsa-miR-6784-3p, hsa-miR-4736, hsa-miR-6746-3p, hsa-miR-335-5p, hsa-miR-3918, hsa-miR-145-5p, hsa-miR-6764-5p, hsa-miR-583, hsa-miR-96-5p, hsa-miR-1207-5p, hsa-miR-299-3p, hsa-miR-4446-3p, hsa-miR-133a-5p,
hsa-miR-6787-5p, hsa-miR-6515-5p, hsa-miR-539-5p, hsa-miR-4498, hsa-miR-8485, hsa-miR-6088, hsa-miR-5787, hsa-miR-6837-5p, hsa-miR-193b-3p, hsa-miR-4795-5p, hsa-miR-6085, hsa-miR-4719, hsa-miR-3663-3p, hsa-miR-4722-5p, hsa-miR-214-3p, hsa-miR-4685-5p, hsa-miR-6813-5p, hsa-miR-23b-3p, hsa-miR-6805-5p, hsa-miR-1908-5p, hsa-miR-1247-3p, hsa-miR-329-3p, hsa-miR-5011-5p, hsa-miR-4705, hsa-miR-149-5p,
hsa-miR-362-3p, hsa-miR-7847-3p, hsa-miR-3941, hsa-miR-3127-5p, hsa-miR-6782-5p, hsa-miR-3180-5p, hsa-miR-7150, hsa-miR-4673, hsa-miR-30d-5p, hsa-miR-525-5p, hsa-miR-4489, hsa-miR-133b, hsa-miR-501-3p, hsa-miR-3196, hsa-miR-760, hsa-miR-3180, hsa-miR-4749-5p, hsa-miR-762, hsa-miR-6501-3p, hsa-miR-4533, hsa-miR-190a-3p, hsa-miR-4265, hsa-miR-5008-5p, hsa-miR-5580-3p, hsa-miR-4430,
hsa-miR-502-3p, hsa-miR-6504-3p, hsa-miR-4706, hsa-miR-4283, hsa-miR-6816-5p, hsa-miR-3180-3p, hsa-miR-6801-5p, hsa-miR-3619-5p, hsa-miR-3616-5p, hsa-miR-4505, hsa-miR-30a-5p, hsa-miR-3652, hsa-miR-484, hsa-miR-29a-3p, hsa-miR-761, hsa-miR-6846-5p, hsa-miR-4284, hsa-miR-3919, hsa-miR-17-3p, hsa-miR-1249-5p, hsa-miR-221-3p, hsa-miR-4681, hsa-miR-663a, hsa-miR-200b-3p, hsa-miR-133a-3p,
hsa-miR-4707-5p, hsa-let-7c-5p, hsa-miR-1-3p, hsa-miR-93-3p, hsa-miR-4747-5p, hsa-miR-4770, hsa-miR-6797-5p, hsa-miR-935, hsa-miR-1914-3p, hsa-miR-5088-5p, hsa-miR-4656, hsa-miR-4649-3p, hsa-miR-16-5p, hsa-miR-7113-5p, hsa-miR-24-3p, hsa-miR-1909-3p, hsa-miR-6792-5p, hsa-miR-4789-5p, hsa-miR-6848-5p, hsa-miR-520a-5p, hsa-miR-29b-3p, hsa-miR-573, hsa-miR-326, hsa-miR-4322, hsa-miR-6738-5p,
hsa-miR-6721-5p, hsa-miR-6802-3p, hsa-miR-5001-5p, hsa-miR-4296, hsa-miR-4804-5p, hsa-miR-2115-5p, hsa-miR-429, hsa-miR-5196-5p, hsa-miR-4763-3p

microRNA set: cell projection membrane (GO:0031253)
